rno-miR-499
Rattus norvegicus, miRecords validated targets

Validated targets (1):
- Sox6 (SRY-box transcription factor 6): PMID 19690046
